Organism: Xenopus tropicalis
Source: Alliance of Genome Resources disease annotations
Evidence codes: IEA electronic annotation

Associated genes (2):
- f2 (coagulation factor II, thrombin): implicated via orthology, IEA based on F2 (Hsa)
- f9 (coagulation factor 9): implicated via orthology, IEA based on F9 (Hsa), F9 (Mmu)

Disease: hemophilia B
A hemophilia that has material basis in Factor IX deficiency, which makes coagulation much more prolonged. The disease is inherited as an X-linked recessive trait.
Identifier: DOID:12259
Synonyms: Christmas disease; congenital factor IX deficiency; congenital factor IX disorder; F9 deficiencies; F9 Deficiency; factor IX deficiencies
Parent terms: is a hemophilia; is a X-linked recessive disease; is a hemorrhagic disease; is a Inherited Blood Coagulation Disease; is a Coagulation Protein Disorders
